Gene list: SARS-CoV-2-host interactions
Species: Homo sapiens
Database: Harmonizome dataset Reactome Pathways 2024
Link: https://reactome.org/PathwayBrowser/#/R-HSA-9705683
Set type: pathway
Association: protein-pathway associations from curated pathways
Measurement: association by literature curation

Genes (203):
TRAF6 PALS1 IFNA10 RPS16 CNBP RPS24 RPS6 MASP2 UVRAG RNF135 YWHAZ TLR1 YWHAE RPS2 RPS9 RPS26 NOD1 RPS17 SNRPB PIK3R4 NUP214 MAVS SFN NUP188 RPS27A
RPS8 GEMIN6 NUP54 RPS15 AKT3 RPS19 RPS29 RPS7 TJP1 HLA-C IRF7 RPS20 RPS21 RPS4Y1 RPS23 RPS25 NDC1 DDX20 RPS11 GEMIN2 JAK1 TKFC SNRPD1 NUP98 SAR1B
SNRPD3 STAT2 IL17RA IFNA8 GEMIN8 IRAK2 KPNA2 HSP90AB1 TRIM4 NUP37 FAU IFNA7 HLA-G NLRP12 RPS12 IL17A RANBP2 NUP155 STAT1 RPS27L IFNA6 TPR IKBKE SEC24B RPS28
TLR2 IFNA2 IKBKG UBB IFNA21 NUP93 VPS45 HFE AKT1 IRF3 NOD2 SMN1 SEC24A MASP1 PDPK1 CREBBP IFNA5 IKBKB B2M TRAF3 RPS5 CHUK IFNA4 TOMM70 GJA1
NUP107 POM121 RPS3A IFIH1 HLA-F MAP1LC3B TAB2 HLA-B VPS18 BECN1 GEMIN4 RPS14 YWHAQ NUP88 IFNA17 NUP43 RIPK2 LARP1 IFNA16 NUP35 NUP62 RAE1 UBC VPS41 PTPN11
VPS33A TRIM25 G3BP2 CRB3 IFNA14 ISG15 GEMIN7 NLRP3 IRAK1 NUP42 MBL2 TAB1 TUFM NUP133 UBE2V1 RPS13 IL17F IFNAR2 IFNB1 RPS27 RPSA PTPN6 IL17RC GEMIN5 SNRPD2
SNRPE IFNA1 RPS10 SNRPG SEC23A TBK1 VPS11 UBE2N G3BP1 CAV1 NUP85 HLA-A AAAS YWHAB SFTPD YWHAG VPS33B SIKE1 AKT2 TYK2 IFNAR1 HLA-E VPS16 STING1 NUP210
SEC24C NUP58 SEC24D NUP205 VPS39 TAB3 SNRPF TLR7 UBA52 RPS18 RPS4X YWHAH SEC13 RPS15A RPS3 SEH1L TLR8 ATG14 PATJ NUP50 RPS4Y2 NUP153 POM121C MAP3K7 RIGI
HSP90AA1 NUP160 PIK3C3
